Organism: Rattus norvegicus
Source: Rat Genome Database disease ontology annotations
Evidence codes: ISO sequence orthology

Genes annotated directly (3):
- Pax8 (paired box 8): ISO from CTD; ISO from OMIM; ISO from ClinVar PMID:12116225
- Slc26a4 (solute carrier family 26 member 4): ISO from ClinVar PMID:10190331
- Ttf1 (transcription termination factor 1): ISO from ClinVar PMID:25741868

Disease: congenital nongoitrous hypothyroidism 2
A congenital hypothyroidism that has material basis in heterozygous mutation in the PAX8 gene on chromosome 2q13.
Identifier: DOID:0070124
Synonyms: athyreotic hypothyroidism; CHNG2; congenital hypothyroidism due to thyroid dysgenesis; congenital hypothyroidism due to thyroid dysgenesis or hypoplasia
Parent terms: is a autosomal dominant disease; is a thyroid malformation; is a Congenital Nongoitrous Hypothyroidism
